Organism: Rattus norvegicus
Source: Gene Ontology annotations
Aspect: molecular function
Evidence codes: ISO sequence orthology

Genes annotated directly (2):
- Cyp2b3 (cytochrome P450, family 2, subfamily b, polypeptide 3): enables, ISO
- Cyp46a1 (cytochrome P450, family 46, subfamily a, polypeptide 1): enables, ISO

GO term: testosterone 16-beta-hydroxylase activity
Catalysis of the reaction: O2 + reduced [NADPH--hemoprotein reductase] + testosterone = 16beta,17beta-dihydroxyandrost-4-en-3-one + H+ + H2O + oxidized [NADPH--hemoprotein reductase].
Identifier: GO:0062184
Parent terms: is a steroid hydroxylase activity
